Gene list: ADP catabolic process
Species: Homo sapiens
Database: Harmonizome dataset GO Biological Process Annotations 2025
Description: The chemical reactions and pathways resulting in the breakdown of ADP, adenosine 5'-diphosphate. (Gene Ontology, GO_0046032)
Link: http://amigo.geneontology.org/amigo/term/GO:0046032
Set type: biological process
Association: gene-biological process associations from curated gene annotations
Measurement: association by literature curation

Genes (29):
- ALDOB (aldolase, fructose-bisphosphate B)
- ALDOC (aldolase, fructose-bisphosphate C)
- ENO1 (enolase 1)
- ENO2 (enolase 2)
- ENO3 (enolase 3)
- ENO4 (enolase 4)
- GAPDH (glyceraldehyde-3-phosphate dehydrogenase)
- GAPDHS (glyceraldehyde-3-phosphate dehydrogenase, spermatogenic)
- GNPDA1 (glucosamine-6-phosphate deaminase 1)
- HKDC1 (hexokinase domain containing 1)
- HOOK2 (hook microtubule tethering protein 2)
- HOOK3 (hook microtubule tethering protein 3)
- LDHA (lactate dehydrogenase A)
- LOC112694756 (uncharaterized LOC112694756)
- MAP4K2 (mitogen-activated protein kinase kinase kinase kinase 2)
- PFKFB1 (6-phosphofructo-2-kinase/fructose-2,6-biphosphatase 1)
- PFKFB2 (6-phosphofructo-2-kinase/fructose-2,6-biphosphatase 2)
- PFKL (phosphofructokinase, liver type)
- PFKM (phosphofructokinase, muscle)
- PGAM2 (phosphoglycerate mutase 2)
- PGAM4 (phosphoglycerate mutase family member 4)
- PGK1 (phosphoglycerate kinase 1)
- PGK2 (phosphoglycerate kinase 2)
- PGM1 (phosphoglucomutase 1)
- PKLR (pyruvate kinase L/R)
- PKM (pyruvate kinase M1/2)
- TAC4 (tachykinin precursor 4)
- TPI1 (triosephosphate isomerase 1)
- UCP2 (uncoupling protein 2)
